Organism: Rattus norvegicus
Source: miEAA, KEGG mature

microRNAs (11):
- rno-miR-29b-1-5p
- rno-miR-181a-5p
- rno-miR-494-3p
- rno-let-7e-5p
- rno-miR-30a-5p
- rno-miR-1-3p
- rno-miR-30b-5p
- rno-let-7a-5p
- rno-miR-30c-5p
- rno-miR-34a-5p
- rno-let-7d-5p

microRNA set: Ferroptosis
